microRNA set: mmu04330 Notch signaling pathway
Species: Mus musculus
Database: miEAA, miRWalk Pathways mature

microRNAs (24):
mmu-miR-26a-5p, mmu-miR-181a-5p, mmu-miR-9-5p, mmu-miR-184-3p, mmu-miR-34b-5p, mmu-miR-146a-5p, mmu-miR-132-3p, mmu-miR-15a-5p, mmu-miR-190a-5p, mmu-miR-16-5p, mmu-let-7b-5p, mmu-mir-132, mmu-miR-34a-5p, mmu-miR-124-3p, mmu-miR-206-3p, mmu-miR-324-3p, mmu-miR-150-5p, mmu-miR-19b-3p, mmu-miR-7b-5p, mmu-miR-149-5p, mmu-miR-219a-5p, mmu-miR-23b-3p, mmu-miR-17-5p, mmu-miR-340-5p
